Organism: Homo sapiens
Source: ChEA3 tissue library, upper GI
Content: genes co-expressed with the factor in samples of this tissue

Co-expressed genes (300):
CTC-471F3.5, SRSF9P1, NUTF2P7, PSPC1P1, ALG1L2, ADAM21, CPSF1P1, RP11-10K17.3, CICP16, NDUFV2P1, RP11-752G15.4, RP11-27I1.4, SLC6A21P, RP11-506K19.1, FAM91A3P, VWFP1, IGHE, NBPF7P, RNF126P1, CDRT15, TRPC5OS, NLRP3P1, TP53TG3D, AC093724.2, AC055876.1,
CICP4, HMGN2P20, RP11-119F19.4, TUBA3D, RP11-262H14.11, RP5-1065J22.4, REG3G, RP11-160C18.2, HNRNPA1P7, OR6E1P, SPATA20P1, IFNWP19, TMSB4XP6, IMPA1P1, OR5BT1P, GAPDHS, RNF2P1, RP11-645C24.4, RP11-73B2.6, ENPP7P7, RP11-690I21.3, RP11-392E22.5, RP11-1281K21.2, NIPA2P1, RP11-96A1.4,
HCG4P7, DUXAP8, HMGN2P36, RP11-618P13.1, SPTLC1P1, NUS1P2, RP13-228J13.10, ENPP7P2, PCBP2P1, TSSK2, RP11-343C2.9, ULK4P2, RP5-1173I20.1, TRBV27, TSSK1B, AC092835.2, TUBA3E, RP11-402G3.3, RP11-58C22.1, ADAM21P1, FAM90A12, OR52V1P, RP11-193F5.4, AL450992.6, AC010547.9,
SNX18P26, CYP27B1, VENTXP6, AC114737.3, RAB40AL, AC007389.1, TRIM17, RP11-404P21.9, CYP2G1P, SIGLEC22P, ACTG1P10, LA16C-60H5.7, AC068279.3, POLDIP2, MRPS6P2, RP11-454P7.3, IGKJ3, RP11-192N10.2, HPD, RP11-274B21.13, AC243587.1, HMGN2P5, BMS1P3, XXBAC-BPG181B23.6, WHR1B,
RP11-55J15.2, RP11-69H7.2, RPL32P9, BLID, ZBTB32, UBE2L2, RP11-495P10.10, IFITM4P, CTD-2331H12.5, AGAP13P, CH17-478G19.2, NBEAP3, CLDN34, RPL23AP1, SAA4, SPDYE18, TRGV2, CTD-2285G11.1, SFTA3, AC027682.1, GPR79P, RP3-465N24.5, RP11-550I24.3, RP11-402G3.5, DPPA2P4,
PPP1R2P1, CPO, CTD-2313N18.7, IGKJ2, AF001550.9, GCSHP3, OR8T1P, IGKJ4, OR5BK1P, AC012501.3, UBE2L4, RP11-157L3.6, OR7E28P, SPDYE2B, LDC1P, AC010642.2, CYP4F25P, RP11-23J9.6, AC003958.1, KRT41P, RP11-84A14.6, RP11-369J21.13, AQP2, KRT8P46, RP11-303G3.6,
CTC-250P20.2, OR1H1P, RP11-100G15.10, HMGN2P27, AP005242.1, KRT18P60, RP11-15B24.3, RP11-1036E20.7, AC096579.13, PRSS51, LRRC37A15P, CSPG4P13, RP11-885B4.2, CTD-2547E10.6, DDIT4L, AC018804.6, FAM25BP, RP11-141C7.5, PCED1B, IGHGP, RPL29P23, ANKRD18CP, RP11-50E11.2, KRT18P7, CTD-2583A14.9,
BP-2171C21.2, ANTXRLP1, RP11-403I13.9, HCG22, SAA2-SAA4, AC007272.3, RP11-477J21.2, RP11-403I13.4, NBPF5P, RP11-702H23.2, TPBGL, BMS1P7, RNY4P13, PKD1L3, CEACAM20, MYBPC1, DEFB109B, ZNF705EP, ANKRD20A17P, AC131097.4, TRBV11-1, TTN, SLC25A24P1, IGKJ1, CYP4A26P,
ACOT6, SIGLEC6, AP002884.2, IL9RP3, GOLGA2P2Y, RP11-119D9.4, CALML3, PGBD4P3, RPL23AP51, RP11-231I13.2, ZBTB45P1, PRR13P1, PDZK1P1, C5orf67, PCBP2, RP11-23J9.7, RP13-210D15.9, KRTAP5-2, AC004381.8, MT1DP, RP11-274B21.2, RP11-1305N21.3, OR5BA1P, CYP19A1, RP11-848G14.2,
RP11-236F9.2, HMGN2P38, RP3-511B24.5, RP11-113K21.3, RP11-1221G12.2, RP11-265D19.6, AC092573.2, ANTXRL, RP11-100G15.12, TRGV3, NUP210P3, GS1-259H13.13, CTB-75G16.1, CDRT15P1, AKR1C8, BMS1P21, RP11-74M13.5, FDPSP7, RP11-613H2.1, HSFY2, XXBAC-BPG32J3.20, HHATL, FAM25C, ENPP7P4, KRT8P47,
RP11-403P17.5, RP11-403F21.4, HCG27, BTG1P1, RP11-346M5.1, PARP4P3, GOLGA8M, C3orf80, SERTM2, RBMY2CP, RBMY2DP, NRN1L, MRPL35P3, MT1CP, ORM1, CRP, OR10AB1P, RP11-986G18.3, RP11-12A20.11, C3orf85, RP11-723O4.3, RP11-508N22.9, OOSP1, MYOT, ST3GAL1P1,
DPYS, FAM238A, CSPG4P5, RP11-322E11.6, RBMY2BP, RP11-81A22.5, UBE2Q2P11, RP13-644M16.4, MED28P7, FRG2KP, AC144568.4, FGL1, IGKV3OR2-268, YTHDF3, CAPN3, RBBP4P2, RNASE2, ZBTB45P2, XX-FW81066F1.2, RP11-382B18.5, TRGV4, KRT18P34, PYY2, RP11-763B22.7, OR6F1

Transcription factor: ASCL5 (achaete-scute family bHLH transcription factor 5)
